Organism: Mus musculus
Source: Enrichr library miRTarBase 2017
Set type: experimentally supported targets of a microRNA
Resource: http://mirtarbase.mbc.nctu.edu.tw/

Genes (45):
- Amer1 (APC membrane recruitment 1)
- Camk4 (calcium/calmodulin-dependent protein kinase IV)
- Ccne2 (cyclin E2)
- Cd300a (CD300A molecule)
- Cdk13 (cyclin dependent kinase 13)
- Celsr3 (cadherin, EGF LAG seven-pass G-type receptor 3)
- Cep170b (centrosomal protein 170B)
- Csf1 (colony stimulating factor 1 (macrophage))
- Dpy19l1 (dpy-19 like C-mannosyltransferase 1)
- Egfr (epidermal growth factor receptor)
- Eno2 (enolase 2, gamma neuronal)
- Fam227a (family with sequence similarity 227, member A)
- Fasn (fatty acid synthase)
- Gskip (GSK3B interacting protein)
- Hoxb3 (homeobox B3)
- Il18r1 (interleukin 18 receptor 1)
- Ing1 (inhibitor of growth family, member 1)
- Ints12 (integrator complex subunit 12)
- Lpar3 (lysophosphatidic acid receptor 3)
- Mdm2 (MDM2 proto-oncogene)
- Mtdh (metadherin)
- Nfatc3 (nuclear factor of activated T cells, cytoplasmic, calcineurin dependent 3)
- Oga (O-GlcNAcase)
- Pgr (progesterone receptor)
- Pigh (phosphatidylinositol glycan anchor biosynthesis, class H)
- Ptrhd1 (peptidyl-tRNA hydrolase domain containing 1)
- Reep4 (receptor accessory protein 4)
- Rrad (Ras-related associated with diabetes)
- Runx1 (runt related transcription factor 1)
- Serpine1 (serine (or cysteine) peptidase inhibitor, clade E, member 1)
- Six4 (sine oculis-related homeobox 4)
- Slc16a1 (solute carrier family 16 (monocarboxylic acid transporters), member 1)
- Smad1 (SMAD family member 1)
- Snai1 (snail family zinc finger 1)
- Strip1 (striatin interacting protein 1)
- Tbc1d5 (TBC1 domain family, member 5)
- Timp3 (tissue inhibitor of metalloproteinase 3)
- Tnrc6b (trinucleotide repeat containing 6b)
- Tomm70a (translocase of outer mitochondrial membrane 70A)
- Twf1 (twinfilin actin binding protein 1)
- Wdr44 (WD repeat domain 44)
- Wdr89 (WD repeat domain 89)
- Zfp711 (zinc finger protein 711)
- ZNF25
- ZNF446

Gene set: mmu-miR-30c-5p
